ZNF672 (zinc finger protein 672)
Homo sapiens, ChEA3 tissue library, fibroblast

Content: genes co-expressed with the factor in samples of this tissue

Co-expressed genes (300):
FTLP4, AC003989.3, HLA-DPA1, AC006461.2, RP4-631H13.6, PTGES2, AL662852.1, AL929561.1, BX248413.1, CR388407.1, CR547123.1, CR933783.1, RP11-402J6.3, MTND6P32, RP11-90P5.1, RPL5P13, TOR2A, PTRH2, MLF2, TCIRG1, EEF1DP2, DUSP8P5, RAB34, CTD-2372A4.1, ANP32BP1,
AC083875.2, NRP2, GAK, MTCO3P38, SAMD11, INTS5, CLXN, SCYL1, PSMA6P2, SGTA, TRMT112P6, RP11-443I9.1, RBM42, PRPF19, HGS, UBQLN4, RNF139, GPAA1, AC016700.4, POLDIP2, PSMD3, SLC25A39, LRATD1, AC006978.6, PA2G4P4,
STUB1, HNRNPA1P63, ARFRP1, GRB2, UQCRC1, CDC34, FBXW5, ZFYVE27, BAK1, PPP5C, ATAD3A, TAS2R19, LAPTM5, STARD3, BSG, AL360294.1, COPE, SLC52A2, SPHK1, ZDHHC18, APOC4-APOC2, DPP3, SH3BP5L, HSF1, KCTD5,
PPP1R14B, PEX1, ESRRA, TTLL12, LMF2, ADRM1, SACK1G, VCP, MLPH, CDC37, EIF4H, TRABD, TNFRSF12A, STRN4, PFDN2, SIRT6, CAPN15, ST3GAL4, RNF126, SLC4A2, HYAL2, MMD, KLC2, PFN1, PCBP1,
MAML1, CYC1, CHMP1A, EGLN2, FURIN, DVL1, GPS1, TP53I13, MPDU1, AUP1, DHX32, DHX38, CTD-2186M15.1, AC011816.1, SRM, GRK2, RP11-158I9.1, FAAP100, FSCN1, KEAP1, ZNF875, PPP6R1, PPP4C, CD276, LRFN4,
HOMER3, EIF5A, DAPK3, ATP6AP1, ATP13A2, CLTB, UPF1, MTCH1, CENPT, TMEM115, MRPL23, ATP13A1, TMEM250, DGKZ, NAPA, KCTD17, BABAM1, TELO2, STAG3L2, TMEM259, MTHFD1L, TSEN34, RBM14, MED24, UBTD1,
TIMM9P2, RP4-725G10.3, PUF60, CAPN1, GNB2, CENPA, TUBB3, OR6R2P, SDF4, PRELID1, GPAT4, RNF166, ISOC2, HPRT1, LRRC59, UBALD1, THOP1, RPUSD1, CLUH, UBA1, LYPLA2, RALY, ZNF619, SLC25A22, SMARCB1,
PPP2R1A, RHOT2, PFKP, YKT6, CLTA, ZBED1, SLC39A13, FPGS, FASTK, TRPC4AP, NECAB3, VARS1, SCAND1, CORO1B, RING1, TMEM184B, NFKBIL1, SEMA7A, MAZ, ACD, TBCB, CHTF8, TRIM3, SCARF2, PTGES3P1,
SAMD10, RNF167, RBM15B, CCDC85B, TRIR, CCHCR1, KLF16, TENT4A, PIN1, SEC61A1, ANAPC4, ACTR1B, BBLN, ARF5, IRF2BP1, TAX1BP3, BCAR1, RAB35, TBL3, TMED9, MZT2B, NCLN, CDIPT, GET3, RPS19BP1,
RPL7L1P12, CCAR2, MAF1, PRXL2B, TPD52L2, WDR18, CPTP, REXO1, ALG1, TMUB1, RP1-228P16.7, CLPTM1, ARFGAP1, NCS1, SURF4, LMAN2, TMED3, ARHGDIA, TAOK2, AMPD2, EHD1, SCRIB, RNF40, ZNF787, CEP170B,
SMG5, INTS1, NOC2L, SOBP, SLC38A12, KIFC3, SNAPC2, ARL6IP4, FSTL3, GDI1, PGAM1, NPR2, RIC8A, TWF2, GIPC1, IMPDH1, SND1, PES1, PSMD2, SPATA2L, DEXI, CHPF, STK32C, GPR137, SLC39A3,
ACAD9, DOHH, ENDOG, RPN1, MYDGF, FLII, VPS18, SETP22, ARL8A, NOL6, RPS6KB2, AKT1, CACTIN, MED16, TBC1D10B, VPS4A, PTBP1, APAF1, PCBP4, CCND3, DIP2C-AS1, MCRIP1, PFKL, IP6K1, COPG1
